Organism: Homo sapiens
Source: Harmonizome dataset HMDB Metabolites of Enzymes
Set type: metabolite
Association: protein-metabolite associations by manual literature curation
Measurement: association by literature curation

Genes (34):
LIPC LIPG LPL CPT2 SLC27A1 PLB1 CES1 PNPLA4 MOGAT3 APOA4 CPT1A PNLIP CEL CPT1B APOA1 LIPE DGAT2 APOC3 APOE CETP MTTP PNLIPRP1 LIPA APOA5 P4HB
CD36 PNPLA3 MOGAT2 LIPF DGAT1 PNLIPRP2 MOGAT1 MGLL APOB

Set: TG(20:2n6/22:4(7Z,10Z,13Z,16Z)/20:4(5Z,8Z,11Z,14Z))
Link: http://www.hmdb.ca/metabolites/HMDB53539
